Set: glud1
Species: Homo sapiens
Database: Harmonizome dataset GeneRIF Biological Term Annotations
Description: glutamate dehydrogenase 1. This gene encodes glutamate dehydrogenase protein; a mitochondrial matrix enzyme that catalyzes the oxidative deamination of glutamate to alpha-ketoglutarate and ammonia. This enzyme has an important role in regulating amino acid induced insulin secretion and activating mutations in this gene are a common cause of congenital hyperinsulinism. This enzyme is allosterically activated by ADP and inhibited by GTP and ATP. The related glutamate dehydrogenase 2 gene on the human X-chromosome originated from this gene via retrotransposition and encodes a soluble form of glutamate dehydrogenase. Multiple pseudogenes of this gene are present in humans.[provided by RefSeq, Sep 2009] (NCBI Entrez Gene Database, 2746)
Set type: biological term
Association: gene-biological term associations from literature-supported statements describing functions of genes
Measurement: association by literature curation

Genes (2):
GLUD2, GLUD1
